Organism: Homo sapiens
Source: Harmonizome
Chemical-gene interactions curated from literature

TET1, TET2 (5-Methylcytosine)
ABCC4, DHFR, IL10 (Ceftazidime; A cephalosporin bearing pyridinium-1-ylmethyl and {[(2Z)-2-(2-amino-1,3-thiazol-4-yl)-2-{[(2-carboxypropan-2-yl)oxy]imino}acetamido groups at positions 3 and 7, respectively, of the cephem skeleton. (Chemical Entities of Biological Interest Ontology, CHEBI_3508))
GSTZ1 (maleylacetone)
ADIPOQ, MMP2, MPO, RELA, TNF (crocetin; A 20-carbon dicarboxylic acid which is a diterpenoid and natural carotenoid. Found in the crocus flower, it has been administered as an anti-fatigue dietary supplement. (Chemical Entities of Biological Interest Ontology, CHEBI_3918))
CD22, CDK1, ITGAX, PRKCA, PRKCB, PRKCG (bryostatin 1)
CYP1A2 (indan)
SLC22A8 (tenoxicam)
CFTR (2-octanol)
AHR (3-nitroperylene; A phenanthrene that has formula C20H11NO2. (Chemical Entities of Biological Interest Ontology, CHEBI_82505))
HTR1A (etoperidone)
GGT1, LEP (Diazooxonorleucine)
TNF (phthalimide; A dicarboximide that is 2,3-dihydro-1H-isoindole substituted by oxo groups at positions 1 and 3. (Chemical Entities of Biological Interest Ontology, CHEBI_38817))
IL6, MPO, TNF (Thiazolidines)
APEX1 (Porfiromycin)
AKR1B1, ALDH1A2 (2,4-decadienal)
PTGDR (BW A868C)
FLT1, VEGFA (cornin iridoid)
AHR, CFTR (Adenylyl Imidodiphosphate)
STS (Equilenin; A 3-hydroxy steroid that has formula C18H18O2. (Chemical Entities of Biological Interest Ontology, CHEBI_34739))
NQO1 (Streptonigrin; Complex cytotoxic antibiotic obtained from Streptomyces flocculus or S. rufochronmogenus. It is used in advanced carcinoma and causes leukopenia. (Chemical Entities of Biological Interest Ontology, CHEBI_9287))
BCL2, BCL2L1, CASP3, CASP8, CASP9, MCL1 (phthalocyanine Pc 4)
CES1, CES2 (phenethylcymserine)
CHRNA2, CHRNB4, GH1, HTR3A, HTR3B (1-Propanol)
APP, NAT1 (4-anisidine)
GJA1 (onabotulinumtoxinA)
CACNA1G (Cerium; A lanthanoid atom that has formula Ce. (Chemical Entities of Biological Interest Ontology, CHEBI_33369))
ACHE, CHRNA4, CHRNB2 (Acetylthiocholine)
TXNRD1 (selenaproline)
CYP1A2, CYP2B6, CYP2D6, CYP3A4 (fenproporex)
AR (levonorgestrel oxime)

Collection: CTD Gene-Chemical Interactions
